# determination of left/right symmetry (GO:0007368)

Organism: Rattus norvegicus
Source: miEAA, GO Annotations indirect mature

microRNAs (9):
rno-miR-30c-5p, rno-miR-382-5p, rno-miR-30e-5p, rno-miR-30b-5p, rno-miR-290, rno-miR-30a-5p, rno-miR-34a-5p, rno-miR-34a-3p, rno-miR-130a-3p
